Organism: Homo sapiens
Source: miEAA, NPInter mature

microRNAs (136):
- hsa-miR-103a-2-5p
- hsa-miR-106a-3p
- hsa-miR-10a-3p
- hsa-miR-10b-3p
- hsa-miR-1197
- hsa-miR-1224-3p
- hsa-miR-1249-3p
- hsa-miR-125a-3p
- hsa-miR-125b-5p
- hsa-miR-129-2-3p
- hsa-miR-129-5p
- hsa-miR-130a-3p
- hsa-miR-130b-3p
- hsa-miR-134-5p
- hsa-miR-136-3p
- hsa-miR-138-2-3p
- hsa-miR-140-3p
- hsa-miR-143-3p
- hsa-miR-145-3p
- hsa-miR-146a-3p
- hsa-miR-149-3p
- hsa-miR-151a-3p
- hsa-miR-152-3p
- hsa-miR-15b-5p
- hsa-miR-16-1-3p
- hsa-miR-185-3p
- hsa-miR-187-3p
- hsa-miR-188-3p
- hsa-miR-18a-3p
- hsa-miR-18b-5p
- hsa-miR-193b-3p
- hsa-miR-195-3p
- hsa-miR-196b-3p
- hsa-miR-199a-5p
- hsa-miR-199b-5p
- hsa-miR-202-3p
- hsa-miR-204-3p
- hsa-miR-205-5p
- hsa-miR-211-3p
- hsa-miR-212-5p
- hsa-miR-214-5p
- hsa-miR-217-5p
- hsa-miR-219a-5p
- hsa-miR-22-3p
- hsa-miR-224-5p
- hsa-miR-28-3p
- hsa-miR-296-3p
- hsa-miR-29a-5p
- hsa-miR-29b-2-5p
- hsa-miR-301a-3p
- hsa-miR-301b-3p
- hsa-miR-3064-3p
- hsa-miR-31-5p
- hsa-miR-3139
- hsa-miR-3184-3p
- hsa-miR-320b
- hsa-miR-320c
- hsa-miR-320d
- hsa-miR-324-3p
- hsa-miR-326
- hsa-miR-328-3p
- hsa-miR-330-3p
- hsa-miR-331-3p
- hsa-miR-335-3p
- hsa-miR-338-3p
- hsa-miR-339-5p
- hsa-miR-342-3p
- hsa-miR-346
- hsa-miR-34a-3p
- hsa-miR-34c-5p
- hsa-miR-3529-5p
- hsa-miR-361-3p
- hsa-miR-365a-3p
- hsa-miR-365b-3p
- hsa-miR-3666
- hsa-miR-370-3p
- hsa-miR-378a-5p
- hsa-miR-378b
- hsa-miR-378c
- hsa-miR-378d
- hsa-miR-378e
- hsa-miR-378f
- hsa-miR-378h
- hsa-miR-378i
- hsa-miR-379-3p
- hsa-miR-382-5p
- hsa-miR-409-5p
- hsa-miR-422a
- hsa-miR-423-5p
- hsa-miR-424-5p
- hsa-miR-4295
- hsa-miR-4306
- hsa-miR-431-5p
- hsa-miR-4319
- hsa-miR-4429
- hsa-miR-4458
- hsa-miR-449a
- hsa-miR-449b-3p
- hsa-miR-4500
- hsa-miR-450a-1-3p
- hsa-miR-454-3p
- hsa-miR-455-3p
- hsa-miR-4644
- hsa-miR-4735-5p
- hsa-miR-4770
- hsa-miR-485-3p
- hsa-miR-488-3p
- hsa-miR-490-3p
- hsa-miR-491-3p
- hsa-miR-493-5p
- hsa-miR-495-3p
- hsa-miR-497-3p
- hsa-miR-503-3p
- hsa-miR-5195-3p
- hsa-miR-520f-3p
- hsa-miR-532-3p
- hsa-miR-5590-3p
- hsa-miR-5688
- hsa-miR-6088
- hsa-miR-613
- hsa-miR-615-3p
- hsa-miR-6504-3p
- hsa-miR-652-3p
- hsa-miR-665
- hsa-miR-670-5p
- hsa-miR-6866-3p
- hsa-miR-6884-5p
- hsa-miR-6893-3p
- hsa-miR-7-2-3p
- hsa-miR-708-3p
- hsa-miR-744-3p
- hsa-miR-758-3p
- hsa-miR-760
- hsa-miR-874-3p
- hsa-miR-877-3p
- hsa-miR-96-5p

microRNA set: AC009133.12
